regulation of fatty acid metabolic process
Rattus norvegicus, Gene Ontology annotations

Any process that modulates the frequency, rate or extent of the chemical reactions and pathways involving fatty acids.

Identifier: GO:0019217
Synonyms: regulation of fatty acid metabolism
Parent terms: is a regulation of ketone metabolic process; is a regulation of lipid metabolic process; is a regulation of small molecule metabolic process
Regulates: regulates fatty acid metabolic process
Child terms with annotated genes: regulation of fatty acid biosynthetic process (68); negative regulation of fatty acid metabolic process (49); positive regulation of fatty acid metabolic process (56); regulation of fatty acid oxidation (47); regulation of acyl-CoA biosynthetic process (11)
Aspect: biological process
Evidence codes: IEA electronic annotation; IMP mutant phenotype; ISO sequence orthology; TAS traceable author statement

Genes annotated directly (4):
- Prkag2 (protein kinase AMP-activated non-catalytic subunit gamma 2): involved in, IEA; ISO
- Pank2 (pantothenate kinase 2): acts upstream of, ISO
- Nr1h3 (nuclear receptor subfamily 1, group H, member 3): involved in, IMP PMID:26256083
- Ppara (peroxisome proliferator activated receptor alpha): involved in, TAS PMID:12189208; IEA; ISO

Genes annotated directly: acts upstream of or within, ISO (9):
- Erfe (erythroferrone)
- Cav1 (caveolin 1)
- Eif2ak3 (eukaryotic translation initiation factor 2 alpha kinase 3)
- Srebf1 (sterol regulatory element binding transcription factor 1)
- Gk (glycerol kinase)
- Scap (SREBF chaperone)
- Ankrd26 (ankyrin repeat domain 26)
- Nfe2l1 (NFE2 like bZIP transcription factor 1)
- Trex1 (three prime repair exonuclease 1)

Further genes annotated to more specific terms (120):
Abcb11, Abcd1, Abcd2, Acacb, Acadl, Acadvl, Adipoq, Agt, Akt1, Akt2, Angptl4, Anxa1, Apoa4, Apoa5, Apoc1, Apoc2, Apoc3, Appl2, Avp, Avpr1a, Bckdk, Brca1, C1qtnf2, Cd74, Ceacam1,
Cnr1, Cop1, Cpt1a, Cyp7a1, Dbi, Dcaf5, Dgat1, Dgat2, Edn1, Edn2, Eif6, Elovl5, ENSRNOG00000070329, Erlin1, Erlin2, Etfbkmt, Fabp1, Fabp3, Fabp5, Fmo1, Fmo2, Fmo4, Gdf15, Ghsr, Gip,
Gpihbp1, Hnf4a, Il1b, Ins2, Insig1, Insig2, Irs1, Irs2, Kat2b, Kif12, Klhl25, Lonp2, Lpgat1, Mapk9, Mfsd2a, Mid1ip1, Mir132, Mir182, Mir185, Mir199a2, Mir204, Mir214, Mir30c1, Mir30c2, Mir342,
Mir96, Mlxipl, Mlycd, Mtln, Mtor, Ncor1, Nme1, Nme2, Nr1h2, Nucb2, Obp2a, Pdk1, Pdk2, Pdk3, Pdk4, Pdp1, Pdpr, Pgk1, Pibf1, Pink1, Pla2g3, Pla2g4a, Plaa, Plin5, Ppard,
Pparg, Ppargc1a, Prkaa1, Ptgs2, Rgn, Sirt1, Sirt2, Sirt4, Slc22a13, Slc45a3, Snca, Sox9, Tpk1, Trib3, Twist1, Tysnd1, Ubr4, Ugt1a8, Ugt1a9, Wdtc1
